Organism: Homo sapiens
Source: Harmonizome dataset GeneRIF Biological Term Annotations
Set type: biological term
Association: gene-biological term associations from literature-supported statements describing functions of genes
Measurement: association by literature curation

Genes (39):
- VDR (vitamin D receptor)
- TGFBR1 (transforming growth factor beta receptor 1)
- FCER1A (Fc epsilon receptor Ia)
- GSR (glutathione-disulfide reductase)
- SERPINB3 (serpin family B member 3)
- KCNH2 (potassium voltage-gated channel subfamily H member 2)
- ENO2 (enolase 2)
- HTR2C (5-hydroxytryptamine receptor 2C)
- CEACAM1 (CEA cell adhesion molecule 1)
- MMP14 (matrix metallopeptidase 14)
- PKP2 (plakophilin 2)
- NPFFR2 (neuropeptide FF receptor 2)
- APP (amyloid beta precursor protein)
- ACHE (acetylcholinesterase (Yt blood group))
- BCL2 (BCL2 apoptosis regulator)
- GDAP1 (ganglioside induced differentiation associated protein 1)
- RYR2 (ryanodine receptor 2)
- CTNNB1 (catenin beta 1)
- ADARB1 (adenosine deaminase RNA specific B1)
- HSD3B1 (hydroxy-delta-5-steroid dehydrogenase, 3 beta- and steroid delta-isomerase 1)
- PTGS2 (prostaglandin-endoperoxide synthase 2)
- U2AF1 (U2 small nuclear RNA auxiliary factor 1)
- GLI1 (GLI family zinc finger 1)
- CCL2 (C-C motif chemokine ligand 2)
- KMT2A (lysine methyltransferase 2A)
- HSD17B1 (hydroxysteroid 17-beta dehydrogenase 1)
- SELENOW (selenoprotein W)
- NOTCH1 (notch receptor 1)
- HSPA1A (heat shock protein family A (Hsp70) member 1A)
- PRNP (prion protein (Kanno blood group))
- MAT1A (methionine adenosyltransferase 1A)
- TGM2 (transglutaminase 2)
- VEGFA (vascular endothelial growth factor A)
- NTRK1 (neurotrophic receptor tyrosine kinase 1)
- HTR2A (5-hydroxytryptamine receptor 2A)
- MUC5B (mucin 5B, oligomeric mucus/gel-forming)
- STS (steroid sulfatase)
- KRT19 (keratin 19)
- SLC24A3 (solute carrier family 24 member 3)

Gene list: assayed
